kennedy's disease
Homo sapiens, Harmonizome dataset DISEASES Text-mining Gene-Disease Association Evidence Scores

Set type: disease
Association: gene-disease associations from automated text-mining of biomedical literature
Measurement: association by text-mining

Genes (49):
- AR (androgen receptor)
- HTT (huntingtin)
- AFF2 (ALF transcription elongation factor 2)
- NOP58 (NOP58 ribonucleoprotein)
- DNAJB2 (DnaJ heat shock protein family (Hsp40) member B2)
- TMF1 (TATA element modulatory factor 1)
- SVIL (supervillin)
- ZKSCAN3 (zinc finger with KRAB and SCAN domains 3)
- COX5B (cytochrome c oxidase subunit 5B)
- ATXN1 (ataxin 1)
- DNAJB1 (DnaJ heat shock protein family (Hsp40) member B1)
- SARNP (SAP domain containing ribonucleoprotein)
- TFEB (transcription factor EB)
- NOP56 (NOP56 ribonucleoprotein)
- ATXN3 (ataxin 3)
- HSPA4 (heat shock protein family A (Hsp70) member 4)
- NEXN (nexilin F-actin binding protein)
- CREBBP (CREB binding lysine acetyltransferase)
- CFAP410 (cilia and flagella associated protein 410)
- HDAC6 (histone deacetylase 6)
- TARDBP (TAR DNA binding protein)
- BSN (bassoon presynaptic cytomatrix protein)
- RAN (RAN, member RAS oncogene family)
- ST13 (ST13 Hsp70 interacting protein)
- GDA (guanine deaminase)
- NALF2 (NALCN channel auxiliary factor 2)
- DNAJA1 (DnaJ heat shock protein family (Hsp40) member A1)
- ATN1 (atrophin 1)
- CELF1 (CUGBP Elav-like family member 1)
- HEXA (hexosaminidase subunit alpha)
- ATXN7 (ataxin 7)
- CLCN1 (chloride voltage-gated channel 1)
- NR3C1 (nuclear receptor subfamily 3 group C member 1)
- SOD1 (superoxide dismutase 1)
- NTF4 (neurotrophin 4)
- NDP (norrin cystine knot growth factor NDP)
- MBNL1 (muscleblind like splicing regulator 1)
- PTMS (parathymosin)
- SOD2 (superoxide dismutase 2)
- ISL1 (ISL LIM homeobox 1)
- GDNF (glial cell derived neurotrophic factor)
- CST7 (cystatin F)
- ERN1 (endoplasmic reticulum to nucleus signaling 1)
- SCN4A (sodium voltage-gated channel alpha subunit 4)
- HSF1 (heat shock transcription factor 1)
- ATF6 (activating transcription factor 6)
- HSD17B1P1 (hydroxysteroid 17-beta dehydrogenase 1 pseudogene 1)
- HSP90AA1 (heat shock protein 90 alpha family class A member 1)
- GJB1 (gap junction protein beta 1)
